Intracerebral hemorrhage
Homo sapiens, miEAA, MNDR precursor

microRNAs (3):
- hsa-mir-155
- hsa-mir-298
- hsa-mir-362
